Organism: Escherichia coli K-12
Source: Gene Ontology annotations
Aspect: biological process
Evidence codes: IBA biological aspect of ancestor

Genes annotated directly (1):
- trmB (tRNA m(7)G46 methyltransferase): involved in, IBA

Further genes annotated to more specific terms (2):
rsmG rlmL

GO term: RNA (guanine-N7)-methylation
The addition of a methyl group to the N7 atom in the base portion of a guanine nucleotide residue in an RNA molecule.
Identifier: GO:0036265
Parent terms: is a RNA methylation
Child terms with annotated genes: rRNA (guanine-N7)-methylation (2); tRNA (guanine-N7)-methylation (1)
